Organism: Homo sapiens
Source: MSigDB 2026.2.Hs, GO biological process

Members (8):
- WFDC2 (WAP four-disulfide core domain 2)
- NFIB (nuclear factor I B)
- IL13 (interleukin 13)
- ASCL1 (achaete-scute family bHLH transcription factor 1)
- FOXJ1 (forkhead box J1)
- GRHL2 (grainyhead like transcription factor 2)
- TP73 (tumor protein p73)
- LTA4H (leukotriene A4 hydrolase)

Gene list: GOBP_LUNG_CELL_DIFFERENTIATION
lung cell differentiation
Exact source: GO:0060479
